Organism: Mus musculus
Source: RegNetwork

Targets (98):
Abhd8, Abi2, Accs, Acvr2a, Adck1, Agap3, Agbl5, AI837181, Angpt2, Arhgap21, Atrip, Atxn7l1, Bnip2, Cab39, Cadm3, Capzb, Cdc27, Celsr3, Cnot12, Cnot4, Cpeb1, Csmd1, Ctdsp1, Ctnna2, Dclk1,
Eda, Efna1, Eif1, Eif6, Ephb1, Esrrg, Fosl1, Foxr2, Gnas, H1f10, Hs3st3a1, Hs3st5, Hsph1, Idh2, Ier2, Inpp4b, Isl1, Itgav, Lingo1, Lmln, Mkrn1, Mtch1, Nars1, Nckap5, Ncmap,
Neurl4, Npc2, Nptn, Nsmce2, Olfm1, Osbpl5, Pcdhga8, Pctp, Phactr3, Pik3cb, Pkp4, Plag1, Ppp1r14b, Prkca, Prrx1, Qdpr, Rasgef1c, Rhox2e, Rnf40, Rpia, Rtkn2, Rtn2, Scrg1, Scrt1, Senp1,
Shc4, Shisa7, Slc10a7, Sncb, Snx1, Stx1a, Stx7, Synj2, Taf11, Tarbp2, Tceanc2, Tgfb3, Tgif2, Tnfsf13b, Tnrc6a, Tns1, Tpp1, Wdtc1, Wee1, Xpot, Zfand3, Zfp593, Zfpm2

Regulator: mmu-miR-652-3p
